Organism: Homo sapiens
Source: Enrichr library PFOCR Pathways 2023
Set type: genes read from a pathway figure of a published paper
Resource: https://pfocr.wikipathways.org/

Genes (9):
CAD, CPT1B, EIF4E, GRB2, JUN, LEPR, MMP7, MTOR, STAT3

Gene set: PMC6669812 F2
Study: PMC6669812
